CNTD1
Homo sapiens, miEAA, NPInter mature

microRNAs (13):
- hsa-miR-1827
- hsa-miR-194-3p
- hsa-miR-31-3p
- hsa-miR-3130-3p
- hsa-miR-3134
- hsa-miR-3138
- hsa-miR-34a-3p
- hsa-miR-34b-3p
- hsa-miR-34c-3p
- hsa-miR-449a
- hsa-miR-449b-3p
- hsa-miR-449c-3p
- hsa-miR-650
